Organism: Homo sapiens
Source: DisGeNET, all sources
Class: Finding

Score 0.3 or more (17):
LETM1, MECP2, NSD2, MSL3, RRM2B, KANSL1, ABAT, NUDT2, DDC, LSS, PAX7, PPP2CA, INTS1, ASCC1, P4HTM, CHST14, RALGAPA1

Score 0.1 to 0.3 (948):
GLDC, MPZ, SLC25A3, CDKL5, PREPL, ABCB7, ACADM, ACADS, ACADSB, ACADVL, ACAT1, ACOX1, ACP2, ACTA1, ACTB, ACY1, ADCY5, ADCY6, AGA, AHSG, ALAD, ALDH3A2, ALPL, AMT, ANK3,
SLC25A4, FAS, AR, ARL3, ARSA, ARVCF, ASCL1, ASPA, ATIC, RERE, ATP1A3, ATP2B3, ALDH7A1, ATP6V1A, ATP6AP1, ATP7A, ATRX, KIF1A, BBS2, BCKDHA, BCKDHB, BCS1L, BDNF, BMP2, BMPR1A,
BRAF, BRCA2, BTD, BUB1, BUB1B, CA8, CACNA1A, CACNA1C, CAMK2A, CAMK2B, CASR, CDKN1C, CFL2, CHRNA1, CHRNA7, CHRNB2, CLCNKA, CLCNKB, CLTC, COL1A1, COL1A2, COL2A1, COL4A1, COL4A2, COL5A1,
COL5A2, COL6A2, COL6A3, COL12A1, COMT, COX6B1, COX8A, COX10, COX15, CPS1, CPT1A, CPT2, CRAT, CREBBP, CRX, CRYBA1, CSTB, NKX2-5, CTNNB1, CTNND2, CYP27B1, DAG1, DBH, DBT, DCC,
DCX, DDX3X, DES, DGUOK, DHCR7, DLG3, DMD, DNM1, DMPK, DNAH5, DYNC1H1, DNMT3A, DOCK3, DPAGT1, DPYD, SLC26A2, DUSP6, DYRK1A, TOR1A, ECHS1, EDN3, EDNRB, EEF1A2, EFNB1, EGR2,
EIF2B1, EIF2S3, ELN, EMD, EP300, CLN8, ERCC1, ERCC2, ERCC5, ERCC6, ERF, ETFA, ETFB, ETFDH, EXT1, EZH2, ACSL4, FBN1, FBP1, FKTN, GPC4, FGF8, FGFR1, FGFR3, FH,
FHL1, FOXG1, FOXE1, FLG, FLII, FLT4, FMR1, MTOR, FUCA1, GAA, GABRA1, GABRB3, GABRD, GABRG2, GALC, GALE, GALNS, GAMT, GATA1, GBA1, GBE1, GCDH, GCK, GCSH, GDI1,
GDNF, B4GALT1, GJA1, GJA8, GJB1, GPC3, GLE1, GLI2, GM2A, GNAO1, GNB1, GP1BB, GRID2, GRIN1, GRIN2B, GRM7, MSH6, GTF2I, GUSB, GUCY2D, H1-4, H3-3A, HSD17B10, HADHA, HADHB,
HARS1, HBA1, HBA2, HBB, HEXA, HLCS, HMGCL, HNRNPH2, HNRNPK, HNRNPU, HPD, HPRT1, HRAS, HSPD1, IDH2, IDUA, IMPDH1, INS, INPPL1, PDX1, ITGA3, ITGA7, ITGB6, ITPR1, ANOS1,
KARS1, KCNA2, KCNB1, KCNC3, KCNH1, KCNJ10, KCNJ11, KCNJ13, KCNQ2, KCNQ3, KIT, KIF11, KIF22, KRAS, LAMA2, LAMB2, LIFR, LIMK1, LMNA, LRP5, LTC4S, EPCAM, MAN2B1, MEF2C, MIPEP,
MLH1, KMT2A, MLLT1, MN1, MPI, MSH2, MT-ATP8, MT-CO1, MT-CO2, MT-CO3, MTM1, MT-ND1, MT-ND2, MT-ND3, MT-ND4, MT-ND5, MT-ND6, MTTP, MTRR, MT-TF, MT-TH, MT-TL1, MT-TN, MT-TQ, MT-TS1,
MT-TS2, MT-TW, TRIM37, MMUT, MVK, MYBPC3, MYL2, MYO5A, NAGA, NDP, NDUFA1, NDUFA2, COXFA4, NDUFA6, NEB, NDUFA9, NDUFA10, NDUFB3, NDUFB9, NDUFB10, NDUFS1, NDUFS2, NDUFS3, NDUFV1, NDUFS4,
NDUFS6, NDUFS8, NDUFV2, NEU1, NF1, NFIX, TONSL, CNOT3, NOTCH1, NOTCH3, PNP, NPC1, NPHP1, NRAS, OCA2, OGDH, OPA1, OPHN1, SIX6, OTX2, P4HB, PAFAH1B1, PRDX1, PAH, PAX6,
PC, PCBD1, PCYT1A, PDHA1, SLC26A4, PEX1, PEX6, PEX7, PEX10, PEX12, PEX13, PEX14, PHKG2, PHYH, PIK3CA, PLAGL1, PLCB4, PLOD1, PLP1, PMM2, PMP22, PMS1, PMS2, POLE, POLG,
POU1F1, PPM1B, PPP2R1A, PPP2R5D, PPT1, MAP2K1, MAP2K2, PRODH, PROP1, PRPS1, RELN, PSAP, PSMD12, PTCH1, PTEN, PTPN11, PTS, PURA, PEX19, PEX2, PEX5, PYCR1, ALDH18A1, QDPR, RAC1,
RAD21, RAD51, RAF1, RAP1A, RAP1B, RARB, RASA2, RB1, DPF2, RET, REV3L, RFC2, RIT1, RMRP, RPE65, RPL10, RPS6KA3, RPS20, RRAS, RREB1, RYR1, MSMO1, SC5D, ATXN1, ATXN2,
SCN1A, SCN1B, SCN2A, SCN4A, SCN8A, SCN9A, SCO1, SDHA, SET, SIM1, SIX3, SKI, SLC2A1, SLC3A1, SLC5A5, SLC6A1, SLC6A8, SLC16A2, SLC18A2, SLC22A5, SNAI2, SMARCA4, SMARCB1, SMARCC2, SMARCE1,
SMN1, SMN2, SMPD1, SMS, SON, SOS1, SOS2, SOX2, SOX4, SOX5, SOX9, SOX10, SOX11, SPARC, SPAST, SPG7, SPTBN2, STAT3, STIM1, STXBP1, ABCC8, SURF1, SYT1, TACR3, TBX1,
TCF4, TCF20, NR2F1, TG, TGFB2, TGFBR2, THRA, THRB, NKX2-1, TK2, TNXB, TPI1, TPM2, TPM3, TPO, TRPS1, TSHB, TSHR, TTN, TULP1, HIRA, UBA1, UBE2A, UBE3A, UFD1,
SLC35A2, KDM6A, VDR, VLDLR, VRK1, CLIP2, NELFA, YWHAE, ZIC1, PCGF2, BSND, MOGS, TUBA1A, PAX8, BRPF1, ALDH5A1, KAT6A, LHX3, SHOC2, KMT2D, AAAS, HMGA2, DGCR6, LZTR1, ESS2,
USP9X, RBM10, SMC1A, LAGE3, ARID1A, COLQ, PLA2G6, GNPAT, CUL4B, CUL3, OFD1, PPM1D, PEX3, CNTNAP1, KCNAB2, IKBKG, ELP1, CDK13, PEX11B, SUCLG1, SUCLA2, DPM1, HESX1, FGF17, SYNGAP1,
ST3GAL5, EIF2B4, EIF2B3, EIF2B2, EIF2B5, AP1S2, PHOX2B, BAZ1B, SEMA5A, SLC7A7, PIGQ, TBX19, SMC3, BUB3, HACD1, LARGE1, LRAT, ADGRG1, TRIP13, TRIP12, SNAP29, LONP1, COG1, HS6ST1, PEX16,
EIF2AK3, CHST3, PIGL, TBX4, ADAMTS2, MPDU1, GTF2IRD1, SEC24C, ZNF592, IQCB1, CEP57, RUBCN, SEMA3E, CEP104, IFT140, HDAC4, TMEM94, KIAA0586, PTDSS1, ZEB2, SEC24D, FIG4, WASHC5, AMMECR1, MED12,
DGCR2, SCO2, AKT3, FARSB, LRPPRC, AASS, ALG3, CD96, COQ7, HNRNPR, APC2, LAMC3, RXYLT1, SEMA3A, TUBB4A, PIBF1, COG5, ZBTB18, DEAF1, NPC2, POMT1, CTCF, AP4B1, RAI1, ZMYND11,
WDR4, SRCAP, PNPLA6, MAGED2, TLK2, B4GAT1, WDR45, AP4S1, PLPBP, B4GALT7, MRAS, FASTKD2, FAN1, RAB3GAP1, RAB18, IFT38, EMC1, ZNF423, IQSEC2, POGZ, PLXND1, PHF8, CIC, KANK1, PMPCA,
SYNE2, VPS13A, KATNIP, CAMTA1, SATB2, RPGRIP1L, CLASP1, SYNE1, SPECC1L, MED13L, ADNP, MLYCD, CRB1, ETHE1, KAT6B, RBFOX2, ATP6V0A2, PIGN, LEMD3, KCNE5, AIPL1, FLRT3, RAB3GAP2, CIZ1, NIPBL,
NDUFAF3, SIN3A, SH2B1, PARS2, MMACHC, NSMF, SETBP1, KIFBP, B3GAT3, FBXL4, HIBCH, VPS33B, SACS, SLC17A5, TBL2, RPS6KC1, MLH3, ACAD8, B9D1, BBS9, AHDC1, MMADHC, CCDC22, FLVCR1, SETD2,
NDUFAF4, ANKRD11, GMPPB, GMPPA, ALG6, POMT2, DUOX2, TPRKB, EXOSC3, YARS2, NDUFA13, MLXIPL, SEPSECS, NDUFAF1, KMT5B, ZDHHC9, TACO1, TMEM216, TIMMDC1, KCNK9, WAC, MBTPS2, TMEM138, NBAS, LIPT1,
KLF13, PTRH2, ATP8A2, INPP5K, MAP3K20, BCL11A, NANS, RIN2, RETREG1, RNF216, DGCR8, TMCO1, NDUFB11, MAGEL2, PDP1, IL17RD, AHI1, MKS1, TMEM70, OXSM, RMND1, FKBP14, DARS2, SETD5, ASXL2,
SLC35C1, FOXRED1, POMGNT1, CHD7, OSGEP, PIGV, PEX26, PACS1, WDR11, NUP133, AGK, NGLY1, MBD5, LMBRD1, SPATA7, TMEM126B, HDAC8, ZC4H2, NDUFA12, ALG1, INPP5E, TWNK, MCCC1, MRPS22, COQ8A,
HYMAI, RPGRIP1, FERRY3, NUP107, THOC2, SELENON, MCOLN1, THAP11, TBC1D24, PRR12, ARID1B, ARHGAP31, HECW2, PCDH19, HACE1, CC2D2A, ALS2, CHD8, ZSWIM6, PRX, EPG5, WDR19, PRUNE1, KMT2C, TRPV4,
SLC25A19, PROK2, TRAPPC11, PIEZO2, ZNF335, PRDM16, MCCC2, IFIH1, IRF2BPL, SEMA4A, STRA6, NSD1, LMBR1, SIL1, NMNAT1, BCL11B, TMEM237, UPF3B, WNK1, CPLANE1, ALG12, NDUFAF5, FKRP, GNPTAB, TMEM43,
THOC6, SLC52A2, TMEM231, TCTN1, SRD5A3, TBL1XR1, BBS10, SLC25A22, ALG9, EHMT1, CAMKMT, CSPP1, TCTN2, ALG13, L2HGDH, CENPT, NAA15, CEP290, ARMC9, NUBPL, WDR26, PUS1, WNT10A, SLC19A3, ASXL3,
SLC2A10, CLPB, TRIM8, SPRY4, LAS1L, TMEM47, TRAPPC9, ADGRV1, POMK, PHF6, COA8, COG8, KISS1R, KDM2B, ORAI1, POMGNT2, WDR73, COX14, USP45, ATCAY, LHX4, UBE3B, TMEM67, PKDCC, ATPAF2,
RFT1, NDUFAF2, COG7, MTSS2, STRADA, GORAB, TIMM50, PGAP3, TRMT10A, TBCK, FOXP2, CEP41, PRRT2, STX1B, FDX2, TP53RK, NACC1, SLC46A1, SLC52A3, TOE1, ODAD3, COX20, ANTXR2, CYP2R1, MTFMT,
EARS2, METTL23, CANT1, SPNS2, WDR81, NDUFA11, B3GALT6, DMBX1, TBC1D20, PROKR2, DIS3L2, NDUFAF6, AMER1, PTCHD1, SLC34A3, A2ML1, RDH12, B3GALNT2, SIK1, CKAP2L, CEP120, VPS13B, FAM120AOS, SPRED1, LGI4,
MMAA, LCA5, ARX, ASXL1, ARID2, UBR1, ARL13B, TUBB, HYLS1, HEPACAM, JMJD1C, STAC3, EBF3, BRWD3, NALCN, ASPM, MYO1H, CHAMP1, SLC13A5, LAMA1, WDR62, CCDC141, DOK7, MMAB, CCDST,
SLC6A19, NEXMIF, RD3, ZFP57, TUBB2B, HCN1, NDUFS7, COA6, IYD, FEZF1, MYMK, GDF6, DUOXA2, NR2F1-AS1, BDNF-AS, D2HGDH, CRPPA, PET100, RNU4ATAC, AP4B1-AS1, SRD5A3-AS1, TTN-AS1, EMC1-AS1

Score below 0.1, mostly text-mined (2):
- ABL1 (ABL proto-oncogene 1, non-receptor tyrosine kinase)
- ATXN7 (ataxin 7)

Disease: Muscle hypotonia
UMLS: C0026827
